Organism: Homo sapiens
Source: Harmonizome dataset GO Biological Process Annotations
Set type: biological process
Association: gene-biological process associations from curated gene annotations
Measurement: association by literature curation

Genes (24):
- SMAD2 (SMAD family member 2)
- FGF10 (fibroblast growth factor 10)
- MEN1 (menin 1)
- DACT1 (dishevelled binding antagonist of beta catenin 1)
- FGF9 (fibroblast growth factor 9)
- NODAL (nodal growth differentiation factor)
- CER1 (cerberus 1, DAN family BMP antagonist)
- LEMD3 (LEM domain containing 3)
- SHH (sonic hedgehog signaling molecule)
- DAND5 (DAN domain BMP antagonist family member 5)
- ACVR2B (activin A receptor type 2B)
- FKBP1A (FKBP prolyl isomerase 1A)
- ACVR1 (activin A receptor type 1)
- ACVR1B (activin A receptor type 1B)
- SYNJ2BP (synaptojanin 2 binding protein)
- FSTL3 (follistatin like 3)
- ACVR2A (activin A receptor type 2A)
- DMRT1 (doublesex and mab-3 related transcription factor 1)
- CSNK2B (casein kinase 2 beta)
- DACT2 (dishevelled binding antagonist of beta catenin 2)
- SMAD7 (SMAD family member 7)
- SKI (SKI proto-oncogene)
- MAGI2 (membrane associated guanylate kinase, WW and PDZ domain containing 2)
- FST (follistatin)

Gene list: regulation of activin receptor signaling pathway
Any process that modulates the frequency, rate or extent of the activity of any activin receptor signaling pathway. (Gene Ontology, GO_0032925)
Link: http://amigo.geneontology.org/amigo/term/GO:0032925
